PMC10011543-41419 2023 5707 MOESM4 ESM.xlsx-134 EMT genes-WT1 WT1
Homo sapiens, Enrichr library Rummagene transcription factors

Study: PMC10011543
Set type: gene sets mined from supplementary tables of open-access papers
Resource: https://rummagene.com/

Genes (119):
- ABCB1 (ATP binding cassette subfamily B member 1)
- ACVR1 (activin A receptor type 1)
- ALK (ALK receptor tyrosine kinase)
- ALX4 (ALX homeobox 4)
- ANPEP (alanyl aminopeptidase, membrane)
- ARRB1 (arrestin beta 1)
- AXIN1 (axin 1)
- AXIN2 (axin 2)
- BATF2 (basic leucine zipper ATF-like transcription factor 2)
- C5AR1 (complement C5a receptor 1)
- CAMK1D (calcium/calmodulin dependent protein kinase ID)
- CCL18 (C-C motif chemokine ligand 18)
- CCL3 (C-C motif chemokine ligand 3)
- CCL3L1 (C-C motif chemokine ligand 3 like 1)
- CCL3L3 (C-C motif chemokine ligand 3 like 3)
- CCND1 (cyclin D1)
- CCR7 (C-C motif chemokine receptor 7)
- CDKN1A (cyclin dependent kinase inhibitor 1A)
- CDKN2A (cyclin dependent kinase inhibitor 2A)
- COL8A2 (collagen type VIII alpha 2 chain)
- CREBBP (CREB binding lysine acetyltransferase)
- CRIM1 (cysteine rich transmembrane BMP regulator 1)
- CRK (CRK proto-oncogene, adaptor protein)
- CSPG4 (chondroitin sulfate proteoglycan 4)
- CUL4A (cullin 4A)
- CUX1 (cut like homeobox 1)
- DAB2IP (DAB2 interacting protein)
- DDR1 (discoidin domain receptor tyrosine kinase 1)
- DKK3 (dickkopf Wnt signaling pathway inhibitor 3)
- EML4 (EMAP like 4)
- EPHA2 (EPH receptor A2)
- EPHB2 (EPH receptor B2)
- ERN1 (endoplasmic reticulum to nucleus signaling 1)
- ESRRB (estrogen related receptor beta)
- ETS2 (ETS proto-oncogene 2, transcription factor)
- EXOC4 (exocyst complex component 4)
- EXOC7 (exocyst complex component 7)
- FASN (fatty acid synthase)
- FERMT1 (FERM domain containing kindlin 1)
- FERMT2 (FERM domain containing kindlin 2)
- FN1 (fibronectin 1)
- FOSL1 (FOS like 1, AP-1 transcription factor subunit)
- FOXM1 (forkhead box M1)
- FSCN2 (fascin actin-bundling protein 2, retinal)
- GEMIN2 (gem nuclear organelle associated protein 2)
- GLI2 (GLI family zinc finger 2)
- GRN (granulin precursor)
- HDAC4 (histone deacetylase 4)
- HDAC5 (histone deacetylase 5)
- HDAC9 (histone deacetylase 9)
- HOOK1 (hook microtubule tethering protein 1)
- IGFBP7 (insulin like growth factor binding protein 7)
- IL27 (interleukin 27)
- IRS2 (insulin receptor substrate 2)
- ITGA3 (integrin subunit alpha 3)
- ITGB4 (integrin subunit beta 4)
- ITGB6 (integrin subunit beta 6)
- JAG2 (jagged canonical Notch ligand 2)
- KCNH1 (potassium voltage-gated channel subfamily H member 1)
- KL (klotho)
- L1CAM (L1 cell adhesion molecule)
- LAMA5 (laminin subunit alpha 5)
- LATS1 (large tumor suppressor kinase 1)
- LMNA (lamin A/C)
- LRRFIP1 (LRR binding FLII interacting protein 1)
- MAP3K7 (mitogen-activated protein kinase kinase kinase 7)
- MAP4K4 (mitogen-activated protein kinase kinase kinase kinase 4)
- MAPK14 (mitogen-activated protein kinase 14)
- MARVELD3 (MARVEL domain containing 3)
- MICA (MHC class I polypeptide-related sequence A)
- MICAL2 (microtubule associated monooxygenase, calponin and LIM domain containing 2)
- MICB (MHC class I polypeptide-related sequence B)
- MMP11 (matrix metallopeptidase 11)
- MMP14 (matrix metallopeptidase 14)
- MTOR (mechanistic target of rapamycin kinase)
- MUC16 (mucin 16, cell surface associated)
- MUC2 (mucin 2, oligomeric mucus/gel-forming)
- MUC4 (mucin 4, cell surface associated)
- NFKB1 (nuclear factor kappa B subunit 1)
- NFKBIA (NFKB inhibitor alpha)
- NOTCH3 (notch receptor 3)
- NOTCH4 (notch receptor 4)
- NRP2 (neuropilin 2)
- PADI4 (peptidyl arginine deiminase 4)
- PARP1 (poly(ADP-ribose) polymerase 1)
- PDGFRB (platelet derived growth factor receptor beta)
- PIK3R3 (phosphoinositide-3-kinase regulatory subunit 3)
- PITPNM1 (phosphatidylinositol transfer protein membrane associated 1)
- PLXND1 (plexin D1)
- PSME3 (proteasome activator subunit 3)
- PTP4A3 (protein tyrosine phosphatase 4A3)
- RBFOX3 (RNA binding fox-1 homolog 3)
- REPIN1 (replication initiator 1)
- RGCC (regulator of cell cycle)
- RNH1 (ribonuclease/angiogenin inhibitor 1)
- ROS1 (ROS proto-oncogene 1, receptor tyrosine kinase)
- SATB1 (SATB homeobox 1)
- SEMA7A (semaphorin 7A (JohnMiltonHagen blood group))
- SMAD3 (SMAD family member 3)
- SQSTM1 (sequestosome 1)
- STAT5A (signal transducer and activator of transcription 5A)
- STAT5B (signal transducer and activator of transcription 5B)
- TACC3 (transforming acidic coiled-coil containing protein 3)
- TGFBR3 (transforming growth factor beta receptor 3)
- TGM2 (transglutaminase 2)
- TJP1 (tight junction protein 1)
- TMPRSS4 (transmembrane serine protease 4)
- TNS1 (tensin 1)
- TNXA (tenascin XA (pseudogene))
- TNXB (tenascin XB)
- TP73 (tumor protein p73)
- TPBG (trophoblast glycoprotein)
- TRAP1 (TNF receptor associated protein 1)
- TRIM62 (tripartite motif containing 62)
- TRPS1 (transcriptional repressor GATA binding 1)
- UHRF1 (ubiquitin like with PHD and ring finger domains 1)
- VGLL4 (vestigial like family member 4)
- VWCE (von Willebrand factor C and EGF domains)
- WNT5B (Wnt family member 5B)
